phosphoglycerate dehydrogenase activity
Schizosaccharomyces pombe, Gene Ontology annotations

Catalysis of the reaction: 3-phosphoglycerate + NAD+ = 3-phosphohydroxypyruvate + NADH + H+.

Identifier: GO:0004617
Parent terms: is a oxidoreductase activity, acting on the CH-OH group of donors, NAD or NADP as acceptor
Aspect: molecular function
Evidence codes: ISS sequence or structural similarity

Genes annotated directly (1):
- ser3 (D-3 phosphoglycerate dehydrogenase Ser3): enables, ISS
